Lung v1-L1-Ionocyte
Homo sapiens, Enrichr library Azimuth 2023

Set type: marker genes of a cell type
Resource: https://azimuth.hubmapconsortium.org/

Genes (9):
FOXI1 BSND ATP6V1B1 ASCL3 TMPRSS11E MFSD6L STAC2 HEPACAM2 TFF3
